upper humeral bristle
Drosophila melanogaster, FlyBase phenotype annotations (phenotypic class, or the anatomical structure affected)

The most dorsal of the humeral bristles.

Identifier: FBbt:00004250
Synonyms: upper-humeral bristle
Parent terms: is a humeral bristle

Genes whose perturbation gives this phenotype (5):
- H (Hairless): H<11>; H<P1>
- Ras64B (Ras oncogene at 64B): Ras64B<Val14> (maternal effect) PMID:2838380; Ras64B<Val14.hs> (maternal effect) PMID:2838380
- sna (snail): sna<Sco>
- sc (scute): sc<sisB-1> PMID:14704182
- Antp (Antennapedia): Antp<Hu> PMID:811500
